# vpi3D

Organism: Caenorhabditis elegans
Source: WormBase anatomy annotations

Pharyngo-intestinal valve

Genes expressed here (2):
- pnc-1 (nicotinamidase): WBPaper00045161
- unc-130 (Forkhead box protein unc-130): WBPaper00040986

Identifier: WBbt:0004485
Parent terms: is a pharyngeal-intestinal valve cell
